Organism: Sus scrofa
Source: Gene Ontology annotations
Aspect: biological process
Evidence codes: IBA biological aspect of ancestor; IEA electronic annotation; ISS sequence or structural similarity

Genes annotated directly (1):
- HMGB2 (high mobility group box 2): involved in, ISS; IEA

Genes annotated directly: involved in, IBA (13):
- ASCL2 (achaete-scute family bHLH transcription factor 2)
- BHLHE40 (basic helix-loop-helix family member e40)
- BHLHE41 (basic helix-loop-helix family member e41)
- HELT (helt bHLH transcription factor)
- HES1 (hes family bHLH transcription factor 1)
- HES2 (hes family bHLH transcription factor 2)
- HES3 (hes family bHLH transcription factor 3)
- HES5 (hes family bHLH transcription factor 5)
- HES6 (hes family bHLH transcription factor 6)
- HES7 (hes family bHLH transcription factor 7)
- HEY1 (hes related family bHLH transcription factor with YRPW motif 1)
- HEY2 (hes related family bHLH transcription factor with YRPW motif 2)
- HEYL (hes related family bHLH transcription factor with YRPW motif like)

Genes annotated directly: involved in, IEA (10):
- FEZF1 (FEZ family zinc finger 1)
- FXR1 (FMR1 autosomal homolog 1)
- YTHDF2 (YTH N6-methyladenosine RNA binding protein F2)
- WNT3 (Wnt family member 3)
- SLIT2 (slit guidance ligand 2)
- PTN (pleiotrophin)
- HLTF (helicase like transcription factor)
- RLIM (ring finger protein, LIM domain interacting)
- KDM1A (lysine demethylase 1A)
- FEZF2 (FEZ family zinc finger 2)

Further genes annotated to more specific terms (113):
ANKRD27, ARHGEF2, ATOH1, BIN1, CAPRIN1, CAPRIN2, CCL11, CDH2, CDKL3, CHODL, CLCF1, CNTF, CNTFR, CTNNB1, CUL7, CUX2, CX3CR1, DCT, DIP2B, DISC1, DPYSL5, DSCAM, EFNA5, EGR2, EPHA7,
F1RTW1, F2, FBXW8, FMR1, FXR2, FZD3, GDPD2, GOLGA4, GORASP1, GPER1, GPRASP3, HAP1, IFNG, IGDCC4, IL34, IL6, ISLR, ISLR2, JUP, LRP2, LRP4, MAP2, MAP3K13, MAP6, MDK,
METRN, MT3, NAP1L1, NEURL1, NF2, NOTCH1, NR1D1, NRP1, NTN1, NUMB, NUMBL, OBSL1, OPRM1, PAFAH1B1, PCM1, PLAG1, PLXNB1, PLXNB2, PLXNB3, PLXNC1, PLXND1, POU4F2, PRKCH, PRKCI, PRTG,
QKI, RAB21, RAPGEF2, RASSF10, ROBO1, RTN4, RTN4R, SEMA3G, SEMA4D, SEMA7A, SERPINE2, SERPINF1, SHOX2, SLITRK1, SMARCD3, SOX10, SOX11, SOX8, SS18L1, TGFB1, TGM2, TMEM98, TNF, TNFRSF1B, TREM2,
TRIM32, TWF2, ULK1, ULK2, VEGFA, VIM, WNT2, WNT3A, WNT7A, ZFYVE27, ZNF335, ZNF365, ZNF488

GO term: regulation of neurogenesis
Any process that modulates the frequency, rate or extent of neurogenesis, the generation of cells in the nervous system.
Identifier: GO:0050767
Parent terms: is a regulation of nervous system development; is a regulation of cell development
Regulates: regulates neurogenesis
Child terms with annotated genes: regulation of gliogenesis (33); negative regulation of neurogenesis (36); positive regulation of neurogenesis (87)
